MP:0005010 abnormal CD8-positive, alpha beta T cell morphology
Mus musculus, Enrichr library MGI Mammalian Phenotype 2017

Set type: genes associated with a phenotype

Genes (28):
Bcl6b, Ccr5, Cd274, Cd4, Cd44, Cd8a, Cd8b1, Dnajc15, Dock2, E2f1, Ebag9, Ets1, Foxn1, G6pc2, HLA-G, Il23a, Il7, Lat, Lck, Lepr, Ly75, Ptpn6, Runx3, Satb1, SLCO1A2,
Stat6, Tnf, Tox
